Organism: Mus musculus
Source: Alliance of Genome Resources disease annotations
Evidence codes: IEA electronic annotation

Associated genes (1):
- Cblif: implicated via orthology, IEA based on CBLIF (Hsa)

Disease: congenital intrinsic factor deficiency
A vitamin B12 deficiency that is characterized by megaloblastic anemia due to the absence of gastric intrinsic factor which results in abnormal vitamin B12 absorption.
Identifier: DOID:0050734
Synonyms: congenital pernicious anemia, due to defect of intrinsic factor; hereditary intrinsic factor deficiency; IFD; intrinsic factor deficiency
Parent terms: is a vitamin B12 deficiency; is a physical disorder; is a pernicious anemia
